# endocardium development

Organism: Danio rerio
Source: ZFIN single-gene phenotypes, by affected structure or process
Aspect: biological process

The process whose specific outcome is the progression of the endocardium over time, from its formation to the mature structure. The endocardium is an anatomical structure comprised of an endothelium and an extracellular matrix that forms the innermost layer of tissue of the heart, and lines the heart chambers.

Genes whose perturbation gives this phenotype (4):
- fbn3 (fibrillin 3): (decreased process quality) la116Tg + MO1-fbn2b ZDB-PUB-130308-22
- fn1a (fibronectin 1a): (disrupted) fn1a<tl43c/tl43c> (AB) ZDB-PUB-111130-2
- pku300: (decreased process quality) pku300<te382b/te382b>; la116Tg ZDB-PUB-130308-22; (decreased process quality) la116Tg + MO1-pku300 ZDB-PUB-130308-22
- smo (smoothened, frizzled class receptor): (disrupted) WT + MO4-smo ZDB-PUB-111130-2

Further genes annotated to more specific terms (7):
slit2 smarce1 has2 noto sox32 tal1 robo1

Identifier: GO:0003157
Parent terms: is a animal gross anatomical part developmental process; part of heart development
Child terms with annotated genes: endocardium morphogenesis (6); endocardial cell differentiation (1)
